Organism: Sus scrofa
Source: Gene Ontology annotations
Aspect: biological process
Evidence codes: IEA electronic annotation

Genes annotated directly: involved in, IEA (4):
ANKS1A, ITGA11, EPHA8, ITGA2

Further genes annotated to more specific terms (5):
NTN1, SLIT2, P2RY12, ROBO1, PTPRC

GO term: substrate-dependent cell migration
The orderly movement of a cell from one site to another along a substrate such as the extracellular matrix; the migrating cell forms a protrusion that attaches to the substrate.
Identifier: GO:0006929
Synonyms: substrate-bound cell migration
Parent terms: is a cell migration
Child terms with annotated genes: substrate-dependent cell migration, cell extension (2); negative regulation of cell adhesion involved in substrate-bound cell migration (1); substrate-dependent cerebral cortex tangential migration (2)
